# spermatogenic failure 13

Organism: Rattus norvegicus
Source: Rat Genome Database disease ontology annotations
Evidence codes: ISO sequence orthology

A spermatogenic failure that is characterized by autosomal recessive inheritance of azoospermia or oligozoospermia that has material basis in mutation in the TAF4B gene on chromosome 18q11.

Genes annotated directly (1):
- Taf4b (TATA-box binding protein associated factor 4b): ISO from OMIM; ISO from ClinVar PMID:25741868

Identifier: DOID:0070182
Synonyms: SPGF13; TAF4B-RELATED CONDITION
Parent terms: is a autosomal recessive disease; is a spermatogenic failure
